# hereditary spastic paraplegia 56

Organism: Rattus norvegicus
Source: Rat Genome Database disease ontology annotations
Evidence codes: ISO sequence orthology

A hereditary spastic paraplegia that has material basis in mutation in the CYP2U1 gene on chromosome 4q25.

Genes annotated directly (1):
- Cyp2u1 (cytochrome P450, family 2, subfamily u, polypeptide 1): ISO from OMIM; ISO from ClinVar PMID:14660610

Identifier: DOID:0110808
Synonyms: autosomal recessive spastic paraplegia 56; autosomal recessive spastic paraplegia-56 with or without pseudoxanthoma elasticum; autosomal recessive spastic paraplegia type 56; CYP2U1-RELATED CONDITION; SPG56
Parent terms: is a autosomal recessive disease; is a hereditary spastic paraplegia
